# midface hypoplasia, hearing impairment, elliptocytosis, and nephrocalcinosis

Organism: Danio rerio
Source: Alliance of Genome Resources disease annotations
Evidence codes: IEA electronic annotation

A syndrome characterized by midface hypoplasia, hearing impairment, elliptocytosis, and nephrocalcinosis that has material basis in hemizygous mutation in the AMMECR1 gene on chromosome Xq23.

Associated genes (1):
- ammecr1 (AMMECR nuclear protein 1): implicated via orthology, IEA based on AMMECR1 (Hsa)

Identifier: DOID:0111859
Synonyms: AMMECR1-RELATED CONDITION; MFHIEN
Parent terms: is a X-linked recessive disease; is a nephrocalcinosis; is a syndrome; is a hereditary elliptocytosis; is a Hearing Loss; is a Craniofacial Abnormalities
